Gene list: ZDHHC9
Species: Homo sapiens
Database: Harmonizome dataset Pathway Commons Protein-Protein Interactions
Description: zinc finger, DHHC-type containing 9. This gene encodes an integral membrane protein that is a member of the zinc finger DHHC domain-containing protein family. The encoded protein forms a complex with golgin subfamily A member 7 and functions as a palmitoyltransferase. This protein specifically palmitoylates HRAS and NRAS. Mutations in this gene are associated with X-linked mental retardation. Alternate splicing results in multiple transcript variants that encode the same protein.[provided by RefSeq, May 2010] (NCBI Entrez Gene Database, 51114)
Link: http://www.ncbi.nlm.nih.gov/gene/51114
Set type: interacting protein
Association: protein-protein associations from low-throughput or high-throughput protein-protein interaction data
Measurement: association by data aggregation

Genes (1):
UBC
